# long meiotic spindle

Organism: Schizosaccharomyces pombe
Source: PomBase single-locus phenotype annotations

A spindle phenotype in which the meiotic spindle is longer than normal.

Genes whose perturbation gives this phenotype (1):
- atg7 (activating enzyme Atg7p): atg7-m1 (partial_amino_acid_deletion, Not assayed or wild type, microscopy) PMID:26696398

Further genes annotated to more specific terms (4):
klp5, spo4, spo5, spo6

Identifier: FYPO:0000736
Synonyms: elongated meiotic spindle; increased meiotic spindle length; long meiotic spindles
Parent terms: is a long spindle; is a abnormal meiotic spindle
Child terms with annotated genes: long meiosis II spindle (3); long meiosis I spindle (1)
